abnormal tympanic ring morphology
Mus musculus, Mouse Genome Informatics, Mammalian Phenotype annotations of single-gene genotypes

any structural anomaly of the bony ring at the ear canal to which the tympanic membrane is attached

Identifier: MP:0000030
Parent terms: is a abnormal middle ear morphology
Child terms with annotated genes: absent tympanic ring (10); decreased tympanic ring size (16); increased tympanic ring size (1); duplicated tympanic ring (1)

Genes whose perturbation gives this phenotype (16):
- Bmper (BMP-binding endothelial regulator): Bmper<tm1Emdr>/Bmper<tm1Emdr> PMID:18789316
- Chrd (chordin): Chrd<tm1Emdr>/Chrd<tm1Emdr> PMID:12810603
- Efnb1 (ephrin B1): Efnb1<tm1.1Sor>/Efnb1<tm1.1Sor> PMID:15037550; Efnb1<tm1.1Sor>/Y PMID:19515977
- Eh (hairy ears): Eh/Eh PMID:17520166
- Fbln1 (fibulin 1): Fbln1<Gt(XST011)Byg>/Fbln1<Gt(XST011)Byg> PMID:18538758
- Gas1 (growth arrest specific 1): Gas1<tm1Fan>/Gas1<tm1Fan> PMID:17525797; Gas1<tm2Fan>/Gas1<tm2Fan> PMID:17504941
- Gata3 (GATA binding protein 3): Gata3<tm1Gsv>/Gata3<tm1Gsv> PMID:34383890
- Hoxa1 (homeobox A1): Hoxa1<tm1Ipc>/Hoxa1<tm1Ipc> PMID:1680563; Hoxa1<tm1Rez>/Hoxa1<tm1Rez> PMID:15367676
- Hoxa2 (homeobox A2): Hoxa2<tm1Grid>/Hoxa2<tm1Grid> PMID:7903600; Hoxa2<tm1(tetO)Mllo>/Hoxa2<tm1Grid> PMID:11578867
- Nabp2 (nucleic acid binding protein 2): Nabp2<tm1.2Nfel>/Nabp2<tm1.2Nfel> PMID:22940690; Nabp2<tm1.2Kkha>/Nabp2<tm1.2Kkha> PMID:23408915
- Nkx3-2 (NK3 homeobox 2): Nkx3-2<tm1Bobh>/Nkx3-2<tm1Bobh> PMID:14973294
- Osr2 (odd-skipped related 2): Osr2<tm1Jian>/Osr2<tm1Jian> PMID:15175245; Osr2<tm1Jian>/Osr2<tm3(Osr1)Jian> PMID:19389375
- Tbx1 (T-box 1): Tbx1<tm1Pa>/Tbx1<tm1Pa> PMID:11242110
- Tcof1 (treacle ribosome biogenesis factor 1): Tcof1<tm1Mjd>/Tcof1<+> PMID:10888597
- Tshz1 (teashirt zinc finger family member 1): Tshz1<tm1Core>/Tshz1<tm1Core> PMID:17586487
- Wdr19 (WD repeat domain 19): Wdr19<twto>/Wdr19<twto> PMID:22228095

Further genes annotated to more specific terms (18):
- Fgfr1 (fibroblast growth factor receptor 1)
- Gsc (goosecoid homeobox)
- Eya1 (EYA transcriptional coactivator and phosphatase 1)
- Foxi3 (forkhead box I3)
- Pax9 (paired box 9)
- Ece1 (endothelin converting enzyme 1)
- Tfap2a (transcription factor AP-2, alpha)
- Prrx1 (paired related homeobox 1)
- Gja1 (gap junction protein, alpha 1)
- Foxc2 (forkhead box C2)
- Dlx6 (distal-less homeobox 6)
- Ednra (endothelin receptor type A)
- Dlx5 (distal-less homeobox 5)
- Fgf9 (fibroblast growth factor 9)
- Rspo2 (R-spondin 2)
- Ift140 (intraflagellar transport 140)
- Gli2 (GLI-Kruppel family member GLI2)
- Pitx1 (paired-like homeodomain transcription factor 1)
